Organism: Rattus norvegicus
Source: miEAA, GO Annotations indirect mature

microRNAs (2):
- rno-miR-124-3p
- rno-miR-141-3p

microRNA set: chemotaxis (GO:0006935)
